Estragole
Homo sapiens, DSigDB

Evidence: PubChem bioassay activity

Targets (3):
- NR0B1 (nuclear receptor subfamily 0 group B member 1)
- SENP8 (SUMO peptidase family member, NEDD8 specific)
- TDP1 (tyrosyl-DNA phosphodiesterase 1): Potency 3.6626 uM
